absent sublingual duct
Mus musculus, Mouse Genome Informatics, Mammalian Phenotype annotations of single-gene genotypes

absence of the canals that drain the sublingual gland

Identifier: MP:0010720
Synonyms: sublingual duct agenesis
Parent terms: is a abnormal sublingual duct morphology

Genes whose perturbation gives this phenotype (2):
- Ece1 (endothelin converting enzyme 1): Ece1<tm1Reh>/Ece1<tm1Reh> PMID:9449665
- Rxra (retinoid X receptor alpha): Rxra<tm1.1Pcn>/Rxra<tm1.1Pcn> PMID:19255444
